# ME3 (malic enzyme 3) (part 4 of 7)

Organism: Homo sapiens
Source: GTRD 20.06
Method: at least one ChIP-seq meta-cluster of the factor in the promoter, -1000 to +100 bp from the transcription start site

Bound genes, continued:
CLEC2A, ENSG00000239238, DYNC2I1, BRD9, NBPF11, GEMIN2, RPN1, ST7L, ACOX1, MAGI1-IT1, RYK, TMEM258, P2RX4, DNAJC25, NFYC, ENSG00000163156, NTAN1, MYB, ZEB2-AS1, ENSG00000224128, ENSG00000233902, LIMS1-AS1, E2F3, BLTP3B, PIGG,
OTUD6B-AS1, ZNF503-AS2, GTSE1-DT, URB2, KMT5C, AC125603.1, ENSG00000249209, TUBG2, LSM14B, EPB41L2, YTHDC2, ENSG00000267676, SORL1, GUCY1B1, ENSG00000267532, DNAI7, FXYD6, MIR5687, BRD3OS, MIR629, PHAX, NCOR2, PDX1, ZNF436, ATOSA,
AC126755.3, METAP1, AP1G2, GCNT3, KIAA0586, PTDSS1, PLAUR, FAM86FP, HDHD5-AS1, FAM151B, DLX2-DT, FKRP, DLX3, RFC5, COMMD3, TTR, RN7SL2, RNVU1-21, AC010654.1, NDUFA6, RNF138, RPS15P2, MT-ND3, NCK1-DT, MIER3,
RPRD2, HCG18, ANAPC13, RNF123, ENSG00000257303, AAR2, AL162386.2, TYW1B, RAB15, CCDC107, MIR6781, COL28A1, GALNT3, GTF2H5, KCNIP2-AS1, VWCE, ENSG00000176912, SSH3, CD58, BIK, NLRP2, PDZD2, SPTAN1, SZRD1, GPRC5B,
RPS9, TMED10, ALDH2, C6orf62, ENSG00000243498, OAZ1, PCBD1, AP003119.1, HES6, ZNF44, ENSG00000273596, LOC105371597, TSC1, AL035416.1, MST1, ZC3H12A, MIR155HG, PRPF38A, USP20, ENSG00000272916, PEX14, COG6, TTC28-AS1, FEN1, SBF1,
SCML1, UPP2, ELF2, YPEL3, ENSG00000259826, DCTN6-DT, ENSG00000253549, UGT2B11, FECH, MIR4449, FAM124A, RSPRY1, FAU, COPS5, ZFYVE28, HIF1AN, DBI, MICOS13, ENSG00000214330, IGFBPL1, WNT9A, CYP51A1-AS1, GAPT, ENSG00000261793, ZNF566,
SUZ12, GMNC, DPY19L4, RABGAP1L-AS1, LINC01902, ENSG00000229970, QTMAN-AS1, RHBDD1, MRPS21, DAAM2, IL4R, FAM120B, C5orf63, PPM1K, SLCO2A1, PGPEP1, CUX2, LIN7B, ENSG00000237517, ZNF225-AS1, LSM3, SUN1, TRAPPC2B, LYSMD1, ENSG00000271040,
MRFAP1L1, STT3A, RBM17, LRRIQ1, ENSG00000203804, CLCN7, TMEM79, LINC00910, ARMC6, ENSG00000224689, NFKBIB, DOLPP1, SIRT6, ENSG00000224786, ENSG00000274173, DTD1, HMGN3-AS1, CENPQ, AL031665.2, LINC02076, KIAA0753, SNORD27, RNF7, LZIC, FAM76B,
STOX2, PCDHGA2, LINC02453, MAML3, ENSG00000267140, NFKBIE, ZNF559-ZNF177, FLJ33534, RAB31, ENSG00000233058, ENSG00000258655, TNS3, TRIP11, TMEM170A, ZNF497, KBTBD11-AS1, CWF19L1, AC003102.1, RPL5, ATP13A3, MLXIPL, RPL13, RTBDN, AC024451.4, NAA40,
TMEM248, LIAS, WHAMM, VPS28, COX5B, HACD2, TEAD2, MIER1, UBXN8, RNU6-1309P, INO80B-WBP1, FAM219A, ARL8B, ZNF786, LTC4S, PROM1, ENSG00000267340, ARSA, TMEM232, RPS27L, HDDC2, FIP1L1, NUP107, ZSWIM3, MIB1,
TRPM6, TRIQK, PLEKHJ1, UQCC1, ENSG00000238287, MIR8074, CDCA8, JAG1, STXBP5-AS1, ENSG00000278382, LINC02944, CNIH2, MB21D2, CDCA2, SGCE, ENSG00000234678, ADCY1, AC104123.1, SOCS2-AS1, PJA1, FGF1, URAHP, CXXC5-AS1, TUBA4B, ZC3H7B,
SPRED3, RRBP1P1, CCNF, TNIK, JUN, NSUN3, AC239868.3, TRMT1, SLC9A5, TOMM40, BAX, RNU6-784P, P4HB, INSYN1, ENSG00000270868, MAPKAPK3, ENSG00000259867, ENSG00000267642, TNNT1, MTUS2, ARHGEF37, RRS1, ENSG00000279689, CLTB, ZBTB4,
STX18-AS1, PPDPFL, ENSG00000228485, SRRM2-AS1, AC019257.2, VAV3, TTC28, RAD51D, FBXO7, SLC25A24, AC097532.2, VENTX, AC016257.1, AC013394.1, TSPAN3, ENSG00000253618, MIR1915, NEK5, LOC105377134, PRRG1, NOS1AP, AP000697.1, ASB7, NASP, ZNF646,
SPOP, AC073487.1, GMFG, TIA1, MIR4795, ARNT2-DT, SLC39A6, RPSAP54, LIN52, SOCS4, CCDC138, PPP1CB, TBX1, POLG-DT, SPATA6, AP001496.2, RTCB, GPER1, NIN, KDM6A, AC091173.1, NEK2, C2CD4D, TDRD3, PCDHGB2,
UNC5D, PRKG2, GSG1L, ENSG00000267905, ADAMTS17, PPP1R9B, STXBP1, CASC11, OXR1, BCL10, FGF8, YES1, ADSS1, RNF225, SLC25A32, SNHG18, MIR193B, SOD2, CBL, IFT46, SLC39A13, CXCL16, SEPTIN3, ARMC10, ENSG00000278773,
ATOH8, SNORD26, PABPC5-AS1, BZW1, SNORD12C, HAGHL, ABCC1, VAV2, DCPH1, AHCTF1, VWC2L, ATXN7L3, WNT7B, LRRC37B, SUSD6, CCNG2, TCEA1, UBL5, CNNM4, RHBDD3, PLAG1, STC1, MISP3, ELK1, FAM114A1,
A1CF, ZNF773, ACTR10, ZNF684, TAFAZZIN, AP3S1, HDAC2, TAF1D, IDE, CSGALNACT2-DT, KRT18P57, PIGO, ZNF737, AL591848.4, ESRRG, CERS4, ADAMTS2, AC022113.1, SLC25A1, GTPBP3, CELF5, EXD3, SMPD4BP, RRM2B, SNORD114-1,
AC114730.1, SAMHD1, IGF1R, LRIG3-DT, RPL17, PTP4A3, HRAS, PPP1R11, ENSG00000235491, TMUB1, C6orf89, EML2, CNPY3, CFAP54, FAM169A, HACL1, TSNAX-DT, HNRNPH3, BTN2A3P, YIPF1, NAPG, RPL7, PI4KB, ENSG00000277782, RPS14,
ENSG00000259066, ENSG00000223725, PCYT1A, PPA1, HLA-DMA, ANKRD33BP1, FN3K, CCDC30, ZNF546, ZBTB48, SYTL1, KLHL10, ENSG00000279069, USP13, XDH, PELO-AS1, ASAH2B, LINC03021, CNOT11, ZNF22, CBX3P2, NDRG2, RBM42, PSEN1, SNRPN,
PSTK, ADAM22, VPS39, VIPR1, AC103591.3, NSFL1C, ADAM11, RNU1-1, RNMT, GM2A, LACTB2, STXBP5L, ROCK2, NQO2, CACUL1, TGIF1, ENSG00000249898, GPX3, ATP6V0A2, ENSG00000273674, LINC02777, AC007029.1, ENSG00000279361, SDHD, F12,
KIAA1191, SLC4A4, AC106782.5, MIP, CDC25B, MEMO1, CSNK1D, C1orf50, GABARAP, ZCCHC24, OXNAD1, RRP7A, ENSG00000236053, SPACA6, CNOT2, LRRC59, ATG12, ENSG00000120341, LMNTD2, TMPRSS11D, AC008840.1, LINC02590, COA7, SAFB, MATN1,
POU4F1, ISL2, LOC124903074, SH3BGRL3, C10orf88B, SCAP, EN2, ERP29, PIM1, CYTH1, HJV, H2AZ2-DT, AC144450.1, DNAJC5B, RBM12B-AS1, ADGRB3, GEMIN4, PARP16, NT5DC3, RAB10, TTI2, SOX8, EBF4, FAM120AOS, NAA35,
TFPT, SEPTIN7P9, DHX16, CDC14B, DPYD, IFIT2, ACTA2, CCDC9B, ATP11C, SSH2, AL731577.2, RNF150, PPP3R1, ICMT-DT, WDR1, AP001625.2, AL357054.3, C21orf58, TBC1D10A, XRCC4, MAPK14, PIGU, HMG20B, SLAIN1, RPL18A,
MCCC2, H1-2, CEBPG, TRAP1, OOEP, MYRIP, ENSG00000279660, TSTD3, LINC01145, TCP1, SRP54, HELT, NR2F2-AS1, LTBP1, MRPL52, PIGM, RHOD, CATSPER3, SACK1D, IMPDH2, AL356019.1, PCP4L1, FRRS1, SLC29A4, PSMB2,
SNORD61, QSER1, CENPP, FUT8, AC135895.1, AC008269.2, RNU6-273P, LINC02643, ADPRM, DENND4C, GUSBP2, SNRPG, ZNF763, AC010487.3, DDX46, GATAD2A, PRPH, PRIM2, ENSG00000266441, KCNMA1, SEL1L3, ENSG00000256646, PKP2, ZNF337-AS1, CDC23,
ZNF579, CCDC71, NORAD, VDAC3, PTPRG, ZNF8-DT, POMT2, KNL1, WDR13, JAK1, LRRC7, ENSG00000258964, VAX2, LYST, BRD7, RNVU1-2A, DNAH3, NKX2-2, UBE2K, GGA1, AC091212.1, NOP9, AC004691.1, GALNT17, KCTD15,
CABP7, LSM10, PGGT1B, ENSG00000280603, GPR161, SGPL1, NEIL1, GS1-24F4.2, TRPC7, MIR193BHG, MYO1E, NOP2, HSPA2, AC110285.6, WDR77, AL031280.1, CUL9, SLC35F1, ENSG00000261242, NHLRC2, ENSG00000244158, ENSG00000279628, EFHD2, RAF1, PQBP1,
PIH1D1, TOM1L1, STUB1, LINC01739, SNORA71E, MGAT5, COL6A1, MFN2, DRG1, BUB3, FADS6, LINC01767, PAQR9, LPP, MRPL48, GRB10, STRIP2, BTRC, EFCAB14, TRIM65, AQP6, XPO1, TBCC, BEX2, AC016738.1,
ATRNL1, KMT2E, RNU6-1008P, LINC00652, PICART1, SACM1L, GPR180, CHML, HSD17B4, BRCC3, H4C11, SLC26A7, SPNS2, ENSG00000186676, CHST13, WDR3, AP4E1, TRAFD1, LINC02593, TMEM171, PDLIM1, ENSG00000233937, NAB1, CCHCR1, RPS25,
MIR3178, TMOD2, MED29, OTUD3, AC005280.1, WIPF1, ENSG00000234177, C9orf72, TIGD6, HSPA2-AS1, BCAT2, EMC8, EFR3B, HILPDA-AS1, MTCP1, P3H4, XRCC2, NXPH4, RACK1, C3orf70, ENSG00000260281, SAXO3, SLC4A11, PFKFB1, GAR1-DT,
PSKH1, SLC25A25, MME, WDR4, NOLC1, EEIG1, CSK, ENSG00000264668, TPGS2, STXBP4, CORO2B, WNT5A, ENSG00000227036, AF111167.1, MSC-AS1, DLX5, KRAS, PODXL2, PRAC1, DDX60, SH3YL1, PUS7, TMEM43, ENSG00000236352, DPYSL3,
GLB1L2, ZMYND10, HERC2P9, PPME1, ENSG00000256500, TXNDC5, AC004854.2, MIMS1, SFRP4, USF2, SLC25A45, SRCAP, DHH-AS1, TCEANC2, TESC, THYN1, ZNF230-DT, DRC5, CNTN4, RPL37A-DT, SORD, MRPS9, SETD3, PIM3, ENSG00000170919,
SYNGAP1, MDFIC, POLE, ATAD2B, KLC1, KCTD6, ENSG00000261220, LMX1B, FBXW5, PAFAH2, ENSG00000239445, ENSG00000258982, ASIC2, ENSG00000234494, RFX5-AS1, DFFA, RPL4, RTKN2, ZNF470-DT, DEK, CDK1, HMCES, METTL27, SPIDR, CD163L1,
NCLN, SNORD59A, ENSG00000235944, ENSG00000225642, SNX15, DDX25, ZBTB18, BEX5, TOMM34, KIF13B, SF3A1, GDE1, YOD1, METTL3, IL15, COPS8-DT, ACOT2, C1orf21-DT, ACAA1, GAREM1, LENG1, RSRC2, VDAC2, ENSG00000253893, RMI1,
ZMYM4, LINC00210, AC093911.1, CD81-AS1, ENSG00000272692, RN7SL284P, GIHCG, NAXD, SCN5A, CLCN2, CNTD1, ENSG00000262728, SLC30A10, SLC35F5, HAPSTR1, MPP7, COQ10A, ENSG00000234509, MOCOS, COQ3, ENSG00000206417, CUL4A, ERBB3, GSTM2, SGTA,
MRRF, MCAM, ATF1, LRP10, STAU1, ENSG00000276089, LPAR2, OST4, CYP4V2, JPT2, EME2, ENSG00000214796, DYNLT2B, GTPBP8, CRTAP, OAT, SERTAD3, HSPB6, ATP1A1-AS1, ENSG00000232445, TESK2, RNU6-8, TUBA1A, CEP44, SELENOO,
AC025257.1, VPS13A-AS1, NAA38, ENSG00000273812, ERLIN1, CCDC50, EFNB3, ENSG00000231770, ARIH2OS, POPDC1, CAPG, ST6GALNAC6, MKS1, GLYATL2, MSANTD3, SCAF1, L3MBTL1, MYADM, NDOR1, CCDC174, ATP6V1C1, AC116036.2, GRPEL1, ZNF20, C17orf100,
PTBP3, APOL3, KRTAP20-2, RIBC1, MAP3K4-AS1, HNRNPA3, MATN2, ABCC4, ENSG00000240063, LINC02693, CARS2, SYTL5, MIR345, ENSG00000145391, FRG1CP, LEPROT, PXT1, SRP14-DT, SOWAHB, MRPS23, ZNF252P, AL034548.1, ENSG00000271656, SVOP, TTC19,
ADI1, RPRD1B, RAP1GAP, MBD2, ZNF814, SEMA3A, EMX2, PRELID3BP5, VIM-AS1, TBXAS1, MIR578, SVBP, ENSG00000275674, RABL3, HSD17B12, SHANK2, ENSG00000283151, GPX1, SPMIP4, ENSG00000237054, BTBD9, LMO3, RPS6KB1, AP000907.2, DAGLA,
MAP3K5, MIR659, CLDN6, ENSG00000228144, LOC124903852, MRPS27, CDK10, CGGBP1, C1orf54, GHRHR, GASK1B, SLC16A9, AC090607.5, CPNE5, FEM1B, MZT1, VPS26B, ERMAP, ST8SIA3, CENPC, MRPL14, GLDN, TCEA2, FBXO2, TTC7A,
LZTFL1, CMTM8, SPTSSB, NDUFAB1, MCM7, MTM1, VPS51, ZNF671, TTF2, PSMD4, VMP1, FAM171A2, PRSS36, TTC23L, ENSG00000240790, RPL10P11, BAK1, NXF1, ANXA1, BMS1P4, NEIL2, TMEM60, ENSG00000228432, AC096588.1, ACKR3,
ZNF667-AS1, ELL2, ENSG00000267591, RPL23AP7, CYB5R1, PABIR3, EGR3, ZNF891, PRTG, KIRREL3, ZSCAN16, WDR11-DT, SSRP1, LINC02791, GIPC1, LGALS3BP, LHPP, AC010504.1, TADA2B, SCRIB, PDE1B, MTR, HIPK3, ZNF335, SMAP2,
ZNF875, ARHGAP27, ENSG00000230124, TMEM259, RAB39A, WBP11, AP2B1, NUDT17, SAMD15, PAX6, RHOU, AC020891.1, NPHP1, PSMB3, AC117462.1, AL034349.1, ITFG2, DKC1, FAM221B, SURF4, UNC93B1, PMEPA1, CIP2A, NKAPP1, ENSG00000242552,
C1QTNF6, RPL37A, HOMER3, LOC645967, TMEM25, ZNFX1, POLA2, ENKD1, SLC25A27, BICD2, AC026780.1, CTBP1-AS, AL691482.3, ENSG00000255339, CTCF, ZNF608, RHBDF2, TMEM205, PEX11G, PNRC1, GADD45A, ATP6V0CP3, SIN3A, TBC1D5, UQCRH,
CEP43, MYRF, LOC101926948, ENSG00000224311, ENSG00000226964, VWA5B2, SELENOF, MIR6508, BEX3, ENTPD5, DGKG, IFFO2, ENSG00000267360, PREP, NSA2, BAZ2B, AL109945.1, DLX6, CAPN15, TMPRSS11F, CHST10, SMARCD1, AC243571.2, ZNF225, ENSG00000279753,
IGF2BP2, AC087392.5, AC079610.1, GNG10, ERICH6, PORCN, ZSCAN30, ABHD2, TOM1L2, TM4SF19-AS1, GDF10, TSPYL1, LINC01339, TMEM132A, RTN4RL2, OTOP2, C1orf74, CSRP1-AS1, CCDC92, DCAF11, ENSG00000232046, RABEPK, PPIA, RPAP1, FZD1,
SEMA5B, SPAST, COQ8A, ENSG00000176700, MTX1, RLIM, ENSG00000229999, AC090409.1, ENY2, CFAP46, ENSG00000257564, LOC124904695, NBEA, CCDC24, CEP57L1, ENSG00000228242, C11orf65, POLR2H, TRIOBP, PRRC2B, RCHY1, REL-DT, ABI2, CCNL1, ATG2B,
PLAGL1, CDK5R2, ANAPC7, ENSG00000279354, SEMA6A, LINC00635, UBA5, PVR, RABEP1, HNRNPKP4, DNAH12, ATP11B, SNAP25, MAP4K3, CUL3, SLC25A44, CYP2J2, TRNP1, AK6, AC105137.2, ACAP2, RN7SK, C7orf25, ZBED11, KPNA2,
TFDP2, PITPNM2, CREBRF, EZH2, ENSG00000245468, MORC4, MZB1, NOP10, IFRD1, TMEM120B, SHROOM1, OR2F2, ZFYVE19, SYPL1, ZNF821, CBLL1, MIR6821, UBTD2, RNF121, NAA16, ENSG00000254363, NANP, AC243773.2, RPL27A, CYB5D1,
STX1B, ENSG00000221042, GPR143, AASDH, EPHA5-AS1, BSN, KRT15, ZNF785, SCAT8, RTRAF, RANBP1, ENSG00000164053, C1RL-AS1, DCTN3, PARVB, H2AC15, SNRNP200, PDE4D, DHRS13, ENSG00000281571, RPS12, P4HA3-AS1, ENSG00000259372, PPP6R1, GSR,
ELOVL5, NDUFS2, AC130371.2, EFTUD2, ACSL3, AP003068.3, ZKSCAN2-DT, CCNB2, CD2BP2, PSMD7, RUFY3, ENSG00000279378, TINF2, WDHD1, CFAP20DC, ENSG00000253467, CASQ1, SLC39A14, RAB27A, PAQR5-DT, MPC1, ARHGEF2-AS2, SNORA7A, PRDM1, ATG4A,
ARHGEF1, LINC-PINT, LINC02236, SYNPO2L-AS1, CMPK2, TFB2M, TMEM17, COL18A1, HOXC13, ZNF248, ARPC5L, UNC13B, U7, KLF5, ACOT13, MIR4453HG, ZNF818P, CCNDBP1, TJP3, KLLN, ENSG00000275613, UCKL1, MSMO1, ESD, MED12L,
PHF1, CHCHD3, ENSG00000232599, THBS4-AS1, MIR760, CAMK2N1, NPAS3, SNHG29, ENSG00000276141, TRBV20OR9-2, SOWAHC, FRMD4A, IRAG2, ENSG00000232559, FLVCR2, ENSG00000259060, RIMOC1, AC092119.3, NRBP2, CD101-AS1, FITM2, RGS2, TENT4B, MTMR12, ZNF230,
SNAPC4, PSMC5, RNF34, COPB1, RYR3-DT, AF131215.7, CEP295, AC084809.1, ILK, DKFZP434A062, AC022364.1, EEPD1, GPRIN3, EMSY, ENSG00000272617, CASTOR2, AC009061.1, NFATC2, OTUD7B, PATL1, MBNL1-AS1, WNT11, GADD45G, ENSG00000225746, GMPPA,
EPHA2, DAO, TLL2, PPRC1, ANP32E, DDR1, ST7-AS1, E2F2, CFAP300, AC005332.4, KSR2, OPHN1, SELENOT, CMTM4, SERPINB6, SRSF4, MTMR11, RNF139-DT, SEC61B, FBXL17, ISM2, ITGB8, PRR19, MMP10, TPI1,
RNU11-2P, CCL2, NOAZFP, PCDHB9, CENPW, PDZRN3, SCAND3, TK2, SPECC1-DT, MXRA8, PRMT2, TOR1A, SGK1, ENSG00000260669, USPL1, ACAD8, KCTD3, UBE2R2, MSH5, MILIP, LOC124902280, ZSCAN5A-AS1, PCDH8, LYPD5, FXR2,
SLC44A1, MGAT4B, SINHCAF, MIR5696, KLF2-DT, EIF3K, AC243972.1, DNAJC5, DUSP14, MYL6B, OCIAD2, CAB39L, ATR, TRANK1, ENSG00000227492, NLN, ENSG00000225442, NALF2, ZNF502, AP000640.1, RBIS, AL157392.3, LINC01635, SUGT1P4-STRA6LP-CCDC180, ZCCHC7,
ATP13A4, CCDC171, TMEM256, TEDC2-AS1, SH3D19, PLEKHA1, AC145207.2, KIF20B, MAP3K4, MYPOP, RNU6-1276P, RNU5B-1, NMRAL1, ENSG00000279781, ADAM17, MPHOSPH6, EEF1AKMT3, SDK2, CCS, ATF7, PLSCR1, ANGPTL6, MIR610, DIRAS2, DERL2,
GNPTAB, RGS17, GRHPR, ARGLU1, PPP3CC, ANKRD46, NME6, CSTB, CDH7, LRRC75A, MIR5787, LIG3, REXO2, MHENCR, ENSG00000258256, SMAP1, BCL9, PFKFB3-AS1, TMEM268, SMIM26, ZBTB26, AC100791.2, HDAC6, ITGA6, ZCCHC14,
CARS1, RUMY1, SLC17A7, IGHVIII-13-1, CENPX, SHC1, KCNH1, FMC1-LUC7L2, ANKH, SYDE2, PRSS16, COQ10B, GET3, ARHGAP44-AS1, COX18, MMACHC, UGDH-AS1, ENSG00000255236, RNU6-806P, ENSG00000233246, ENSG00000280778, DNAAF2, EME1, FANCM, ARHGAP10,
AC083880.1, PTPN13, CNEP1R1, DCAF17, AP006621.1, IQANK1, ITPKC, EPHB4, PEBP4, MIR4767, AC104985.1, SLC25A13, ASPM, GID8, MIMT1, ZNF92, ATP13A1, DSCAM, SORL1-AS1, RTF1, ENSG00000253390, AC022166.2, POU6F2, LILRA5, KMT2B,
LINC02614, GBX2-AS1, ENSG00000197376, LINC00540, KIF13A, SREBF2, LINC01600, ENSG00000246877, TAOK1, ZNF623, ENSG00000255517, BMPR2, ZNF501, TAFA4, CBFA2T3, TMEM50A, HSD17B11, ZNF692, SNX14, ENSG00000257488, AF213884.3, LINC01266, BNIP3L, ENSG00000215146, ARHGEF17,
SIPA1L1-AS1, PPP2R5D, EXOSC6, NDUFB11, AGK-DT, JAGN1, FANCG, AP5B1, HINT1, TMPRSS11E, PITX1-AS1, TRAPPC6B, SFMBT2, AC025278.1, MIR191, LINC02983, PTPN14, MBL1P, OBSL1, C5orf34, CHD4, INTS7, KLHL20, ATF3, TMEM70,
CNR1, AUP1, ENSG00000214900, RNU7-27P, MRPL33, NEK10, TMEM161B-DT, WARS1, BLOC1S4, GABPA, ENSG00000257800, AL049780.2, SLC4A10, ZNF329, ENSG00000259685, KIFC1, ITGB1BP1, LINC02624, TBPL1, MICU2, AC105206.1, AP2S1, LLPH-DT, CUTALP, COX7B2,
XNDC1N, UTRN, ENSG00000244313, KCTD1, TMEM94, COL6A4P1, OSBP, MAP2K5, AL161756.1, SNORC, BX255925.1, ALAD, DDX52, ISG20L2, AMIGO1, TM9SF3, AC083836.1, CAMK1, USP21, ELOF1, PTPN2, NDUFV2-AS1, LOC105372703, SNX27, ZNF33B,
AL160291.1, ENSG00000262730, AC017100.1, ENSG00000254678, UBXN7-AS1, NR2C2AP, MIR5681A, PRKCA, CNTN2, MRPL50, B2M, MSX1, PLEKHA2, GFRA2, ENSG00000281873, LAT2, CAPN5, ENSG00000267165, NUP210, ACD, AL009181.1, ZNF879, LINC02052, IGFLR1, MT-ND1,
ASIC1, ENSG00000279983, ITGA2B, SCARNA16, CEP120, TCF7, FBH1, DCAF4, ENSG00000267598, SPRING1, ZNF236, PSMF1, GOLT1A, SIL1, RPL21P107, AC118755.2, ENSG00000277986, STK36, SLC38A11, IDH3B, KRTCAP3, FEZ2, ULK3, CEACAM1, RNF213,
METAP2, BLTP3B-DT, HEATR1, TRMT5, MIDN, AL691432.2, ENSG00000280160, JAK3, AC006449.2, CIMAP3, NIT2, TRD-AS1, UTP6, CHRNA7, PPP4R2, AC022098.2, BCL6B, CAPN2, SPHK2, RAB21, SLFN5, LRRC8D, NTNG1, INTS6L-AS1, RPP38,
COPE, URM1, CPE, MIR4515, IRX5, ZNF34, SNHG5, ENSG00000270541, ENTREP3, HNMT, TMEM123-DT, CLPTM1L, UGCG, UBE2Q2P1, CALD1, RNU6-40P, RNA5SP474, SNORD101, MIR6514, CIRBP, MFSD11, SIVA1, AL161785.3, MIR1273C, AL161729.2,
SNORD115-46, AC073314.1, ENSG00000272502, RBM6, ZNF862, ENSG00000233396, CHSY3, ARNT2, ENSG00000230955, GUCY1A1, CUTA, HEATR6, VEGFB, RAPGEF5, LHFPL6, RO60, ENSG00000275559, RPS24P6, PCCB, SOWAHD, TFPI, LOC124904544, TGFBI, LRP1, LMBR1,
AGTPBP1, RSRP1, FGFR1OP2, SPEF2, ENSG00000235280, AL451007.2, AC048341.2, ENSG00000272980, STKLD1, NADK2, ZNF382, NT5E, HPS6, AC147067.1, CCNT1, MRPL47, IGSF9, LOC101927687, BSDC1, SCGB2B2, LYPLAL1-DT, FHIP1A-DT, SERINC5, FO704657.1, KLHL32,
PDIA6, SNORA21B, TMEM11, LOC105372705, LINC00901, PCDH19, ERH, UNKL-AS1, IL10RB, EIF4E2, HADHA, WASHC2A, ACSL4, EN2-DT, PHF24, RPL10A, ENSG00000226386, ENSG00000278217, TRIM26, RARS2, ENSG00000271498, CENPT, SPATA2L, PSMD14, KCTD21,
ENSG00000268266, ACP6, LOC105370947, ZNF180, DYNLT4, GSS, MRPL39, ANKRD37, AC007663.3, DPH6, ENSG00000225806, BCAP31, CCDC90B, SETD2, NOA1, FAM107B, C12orf42, OPRK1, TMEM14B-DT, TRAPPC2L, FAM110B, AC010267.1, SMIM20, MTA2, EVA1B,
TMEM39B, RAB11FIP2, GNAI1, ENTPD4, CUL1, DCAF8-DT, LOC124900291, LOC124906209, DMRT2, TGFBR3, SOX2, YTHDF1, ZC3H8, VSIG10L, GLT8D1, SH3BP1, NRM, DNASE2, GATC, NEU1, ARID2, RPL30, PLEKHO1, LOC124904795, CEPT1,
B4GALT7, RIF1, SNORD1C, BACC1, AAMP, AC007250.1, MTA3, POLD4, ENSG00000242602, DENND1B, KMT5A, PRRC1, MINDY1, KCND2, TRUB1, ENSG00000223797, CIDEB, IPO13, AL035701.1, ZG16B, ANKRD20A8P, VPS37A, MANEA-DT, CLUH, ENSG00000251161,
DDAH1, LRP11, ELMOD1, ENSG00000241859, MED6, ZNF286A, ASB13, ILKAP, PIGBOS1, ZNF343, ARL4C, PRR14L, DXO, ENSG00000265015, NSUN2, BTNL9, AC009088.3, AKR1D1, SLC29A1, CFAP20, AC020558.1, C5orf24, FAM193A, FOXJ3, PGBD2,
CLMAT3, PHF21B, TYMP, PRCP, LRRC37A11P, TFAP4, RC3H1-DT, ARFGAP1, LPGAT1, WDR12, ENSG00000182621, ZNF304, ERV3-1, RPS23, HECW2, ATP5MF-PTCD1, ENSG00000225675, SCAPER, CDC34, KHSRP, SNX21, AC093512.1, NPEPPS, PSMD3, LMNB1-DT,
DCXR, NR2F6, STX12, LOXL1-AS1, HCN2, TBC1D31, TST, BX890604.1, TMEM254, SPICE1, GPRIN2, LOC101927575, CTU2, ENSG00000251583, SRM, CDK2AP1, AC093010.2, SNORD58A, MORN2, ZBTB44, ALG10B, CBFA2T2, SLC1A7, ENSG00000272305, ENSG00000258924,
COX16, CYSTM1, AQP5-AS1, ATXN2, RNF25, FAM161B, MAX, ENSG00000258633, AMN1, HIRA, ALDH18A1, TAPBPL, HEY2-AS1, ZNF571, SLC66A3, RN7SKP210, RPL15, ADCY7, ENSG00000259577, MARF1, UBA6, AC025437.5, CFAP70, POLR1HASP, ETNK1-DT,
KLHL42, NLGN4Y, AC010320.3, UBL7, OLFML2A, ZNF8-ERVK3-1, S100A10, TFIP11, N4BP1, AL138966.2, TMX1, PLD2, FTO, SH2D5, NCS1, TMSB4XP4, ZNF445, NUFIP2, EEF1G, LOC107985535, NSMCE3, ULK1, SH3BP5L, MIR301B, ENSG00000229447,
CLIC1, CSTF1, GOLIM4, FAM168B, ENSG00000260724, NELFB, DHRS3, PLXNA2, MECR, ABCB4, SLC30A6-DT, ADAMTS18, ENSG00000237879, SDHC, SLC12A9-AS1, KCNQ5, FTX, ENSG00000260649, LINC01703, CBX4, USP33, ZC3H11A, GSAP, KDM4C, AL136131.3,
FPGS, FANCB, ZWILCH, ENSG00000258128, ALG1L1P, ENSG00000263627, ICA1, ELF3, C1orf35, APC, TGS1, CNOT6, ZNF493, AC120498.9, HPS1, C8orf44, DNMT3A, LINC02845, ATP1A3, SH3BP5, AC018521.2, SARAF, CHCHD10, RCN1, LIMD1,
GTF2A1-AS1, ACTR1A, AK4, MIR34AHG, RPLP1, PIK3R5, MIR3197, SEC24C, DIPK2A, NEK4, INKA1, H3C4, LITAF, HSPA8, BMP4, AC006994.2, SIRPA, LINC02742, CRBN, GMIP, ENSG00000205794, PARP1, GNG12, ZMYND15, AC087623.1,
TYW1, ENSG00000262302, ANP32B, SOCS6, DISP2, PARGP1, XPO4, ENSG00000256843, NCKIPSD, ENSG00000260519, ENSG00000182057, ENSG00000231102, RPL7A, SLC22A4, BIRC5, AC027307.3, FBN1-DT, AL162497.1, CRADD, CD44, ZNF576, MTLN, LINC02739, SKP1, MIR3190,
DPP3, ENSG00000231017, NPTXR, BHLHE22, ENSG00000279198, FAXDC2, FIS1, CLCN3, AL132712.1, RASSF3-AS1, EGR2, RBM8A, EVPL, ENSG00000271714, MLKL, ENSG00000251131, ZNF778-DT, TMCO4, ENSG00000261832, VPS29, L2HGDH, AC099343.2, ENSG00000260057, AP003550.1, SSX2IP,
ENSG00000279340, TSC2, ZNF318, SEMA4F, DR1, KRTAP3-1, MTHFR, AL008733.1, ENSG00000260735, CDC42BPG, ENSG00000280152, GRM8, MAP2, TMEM132B, AASDHPPT, AC007686.3, EPHB1, AL121761.1, DCAKD, PYROXD1, PFDN2, AL121992.2, ARFRP1, ANKRD22, ATP1A1,
COPS4, SMARCA2, SERHL2, TPRG1LP1, SLC28A2-AS1, SNORD100, ZFAND4, G2E3, SUSD1, ACTN1, ANKS6, SLC2A1-DT, FANCD2, SRSF11, HAUS2, C8orf33, WDR70, STIMATE, CLTC, MLYCD, PLA2G12A, DSG1-AS1, REV3L, NEPRO-AS1, ANKRD9,
ENSG00000220585, BRD3, AC125494.1, AZGP1P1, TAGLN2, MIR200CHG, AGBL5-AS1, SUPT7L, FAF2, NIPA2, ENSG00000243915, APPBP2, ZNF14, MIR5695, SIRAL1, ENSG00000267740, CDKN1A, ARRDC3, SUPT4H1, NUP35, NOPCHAP1, LINC01962, RABL2A, IL17RD, RNF26,
RPL22, TSLIG3B, NAA80, AC126763.1, POR, MRPL44, TOMM5, LGI2, RPL31, ENSG00000261884, ZBTB7A, DHRS9, RBM26-AS1, CHP1, ACBD3, SDHA, GAS2L3, ENSG00000228393, AL157400.5, GLB1, ZNF341-AS1, ENSG00000283411, PAFAH1B3, HAT1, ENSG00000258674,
NCALD, GABARAPL2, IRF2BPL, SCUBE3, ENSG00000139323, ENSG00000180071, MRPS18A, ENSG00000237138, ENSG00000272662, CNNM3, ELOC, ANGEL2, RIMS2, DUSP18, ZNF726, SKA3, ENSG00000279827, HTR6, PRDM11, ENSG00000262879, AL121906.1, CCNB1, CRYBG3, WWP2, ABCA17P,
BRINP3-DT, CHRM3-AS2, LIF-AS2, MAN1B1-DT, ENSG00000272192, NOL6, ENSG00000255280, IL32, ZNF121, THAP4, HMGN5, CPNE2, AC103724.3, TNFRSF12A, UBAC2-AS1, DNAAF11, POLR3C, DDX10, TMEM219, CNIH1, MYO15B, PPP1R1B, LOC124904553, EIF4A3, ATL2,
AKAP1-DT, MAPK7, AC093857.1, STX2, SUGCT, RBM27-POU4F3, ZEB1-AS1, LSM7, ENSG00000258503, ENSG00000253330, MAP4K3-DT, SDR39U1, GCN1, MRPL49, PUS10, F11R, SLC25A1P5, CCR3, PPP5C, SRSF10, EGFL7, RGL1, MIR3663, EPPK1, ACTR8,
MKNK2, CCDC86P2, PDP1, BTBD6, KANSL2, ZNF271P, ZNF25-DT, SOCS7, C6orf118, MIR6515, OSR2, SNORA14B, ENSG00000255257, LINC00533, LCORL, ENSG00000253720, ARID4A, ENSG00000242531, TARS2, ZNF740, HTT, AP000911.1, F11, TDP1, KCTD8,
AC010735.2, GSEC, FBXO30, ERVMER34-1, ZGRF1, ECE2, AC110769.2, ZNF107, ENPP3, AL357314.1, TUSC2, Z99774.1, GNG4, ELL, TECTA, JTB, GMEB2, ZIM2-AS1, AC120114.2, ASXL2, CIT, HEY1, LRRC36, EDA, RAD51B,
ENSG00000273004, C19orf81, HTR5A-AS1, PHOSPHO1, HABP4, MLF2, SORT1, TMC1, AC105227.1, EMP1, NUFIP1, BCL2, ENSG00000272994, ANKRD13C, USF1, TMEM198, STRIP1, BMAL2, SLC25A40, PYURF, PIGH, PGBD4, RPAP3, TAF12, ENSG00000259054,
FSIP1, AC233280.1, DSC2, CHMP2A, RCAN1, FLII, RASSF1-AS1, AC002044.1, CERS6, RNU6-952P, ENSG00000276958, LACTB, QSOX1, POPDC1-AS1, CTDNEP1, LINC00602, PFDN4, ZNF543, NAMPT, ZBED5, AFG3L1P, MARVELD3, CLASP2, GMPR, ZXDB,
PLEKHG2, PRMT2IP, DHRS1, METTL13, CALCOCO2, DCPS, AL591845.1, ENSG00000235354, FNIP2, ENSG00000268061, LIG1, RIGI, RAPGEF6, EIF3J-DT, LEMD2, NFKB1, MTHFD2L, GALNT7-DT, UQCRC1, MED19, RWDD3, AC087749.2, CYB5A, VAPB, SUMF2,
SPAG5, ENSG00000228933, FBLN1, PTPRD-DT, ENSG00000228265, TRPM7, ENSG00000267261, GRM1, ATAD3B, C12orf75, SLC7A2, TMEM163, C5orf22, UGGT1, COL9A3, EPC1-AS1, ZNF585B, CCDC136, TRMT61B, ANKRD31, TSLP, PRPF40A, MYCBP, AL360268.2, ZSCAN18,
TNC, TOB2, WASL-DT, ENSG00000250644, SUPT20H, CASP8, YWHAZ, SNORD4A, ZNF791, PLPP3, DBF4B, ENSG00000274259, ENSG00000271855, CNTFR, DDX54, DENND5B, LOC124903956, ZNF223, PRORSD1P, ZNF26, PLEKHM3, PRPF8, ANKRD13C-DT, LINC02482, LY6E,
TPP2, RTTN, MYO1A, EIF3J, TSR3, ENSG00000226085, SMKR1, ZMIZ2, RNF217, SLC5A6, IRF9, DNAJB1, NMUR1, ATXN7L3B, FSTL3, ENSG00000270136, AL359317.1, GPC1, SLC35B2, ENSG00000258311, TMCC2, RAB37, FAHD1, SCML2, TIMM44,
CCND1, RUSF1-DT, ZNF358, AL139099.4, ENAH, HEXIM2, DEF6, CROT, ENSG00000231585, FADD, FUCA2, AC140725.1, DUT-AS1, USP35, ANKEF1, ENSG00000282996, MIR132, MAML1, EP300-AS1, GARNL3, TNS2-AS1, RBCK1, FBXW11, TLE4, CARHSP1-DT,
EDN2, TUT1, AP002433.1, NLK, ADRM1, GRWD1, AC084871.1, ENSG00000250620, MYL5, SPACA9, ABCF3, LAMC3, SLC39A10, USHBP1, ENSG00000278963, ZNF503-AS1, SAP130, FTCDNL1, HESX1, PRKD1, ENSG00000272139, SCIN, CSKMT, ENSG00000274915, CHTF18,
FMN2, MICU1, MED18, TRIM23, MDN1, AL358072.1, LNCTAM34A, DNAJB9, AC090912.1, TMEM184B, VSIR, ZBTB17, EGFLAM, CSTF3, EFCAB7, FBRS, TRIM9, LTB4R2, AC010327.5, ELF1, EFEMP2, LINC01126, NOL10, CDC45, COMMD7,
CFAP57, PART1, NDRG4, AC009623.2, FAM187A, CENPH, ANAPC15, APLP2, EEIG2, LRRC23, SLC2A12, CPLX1, PDGFRA, FABP5, TMX2, ANKRD12, PEX12, RNA5SP155, WDR11, RNF40, ARAP2-AS1, PLEKHA3, ZNF586, MIR6816, NUCB1,
PSMA5, STK38L, WDR45, AURKA, AP5S1, ACP2, RNU7-59P, CAPS2, PIP4K2B, OLFM1, WDR83OS, CDKAL1, PDAP1, AP006623.1, NSMCE2, POLR3H, NOP16, CD59, RNU7-156P, TOB1, ASAP2, GGTA1, PNMA2, MALL, PRPS1,
ERCC6L2, ENSG00000282682, PPP1R8, ZNF365, BABAM1, NIP7, ADGRF3, PHTF2, ENSG00000272693, ENSG00000260714, CDCA3, COA4, AL157938.2, IRAK1, DNAJC14, TMEM234, GTF2IRD2, ALDH16A1, PALS2, CACNB4, USP27X-DT, SIRAL2, CTXND1, DLG1-AS1, HMX1
